Structure: naso-lacrimal groove
Species: Mus musculus
Database: Alliance of Genome Resources curated wild-type expression
Identifier: EMAPA:16679
Parent terms: part of face
Aspect: anatomical structure

Genes expressed here (48):
- Vangl2 (VANGL planar cell polarity 2): (TS18, RNA in situ) PMID:33141892
- Wnt8a (WNT family member 8A): (TS18, RNA in situ) PMID:33141892
- Wnt1 (WNT family member 1): (TS18, RNA in situ) PMID:33141892
- Wnt10a (WNT family member 10A): (TS18, RNA in situ) PMID:33141892
- Wnt9a (WNT family member 9A): (TS18, RNA in situ) PMID:33141892
- Fzd6 (frizzled class receptor 6): (TS18, RNA in situ) PMID:33141892
- Wnt2b (wingless-type MMTV integration siteWNT): (TS18, RNA in situ) PMID:33141892
- Celsr2 (cadherin, EGF LAG seven-pass G-type receptor 2): (TS18, RNA in situ) PMID:33141892
- Irf6 (interferon regulatory factor 6): (TS19, RNA in situ) PMID:16245336
- Fzd7 (frizzled class receptor 7): (TS18, RNA in situ) PMID:33141892
- Trp63 (transformation related protein 63): (TS18, immunohistochemistry) PMID:33141892; (TS18, RNA in situ) PMID:33141892
- Prickle1 (prickle planar cell polarity protein 1): (TS19, RNA in situ) PMID:33141892; (TS18, knock-in reporter) PMID:33141892
- Wnt6 (WNT family member 6): (TS18, RNA in situ) PMID:33141892
- Aldh1a3 (aldehyde dehydrogenase family 1, subfamily A3): (TS19, RNA in situ) PMID:10906479
- Prickle2 (prickle planar cell polarity protein 2): (TS18, RNA in situ) PMID:33141892
- Tfap2c (transcription factor AP-2, gamma): (TS19, RNA in situ) PMID:8808408
- Prickle3 (prickle planar cell polarity protein 3): (TS18, RNA in situ) PMID:33141892
- Wnt9b (WNT family member 9B): (TS18, RNA in situ) PMID:33141892
- Wnt10b (WNT family member 10B): (TS18, RNA in situ) PMID:33141892
- Wnt5b (WNT family member 5B): (TS18, RNA in situ) PMID:33141892
- Invs (inversin): (TS18, RNA in situ) PMID:33141892
- Celsr1 (cadherin, EGF LAG seven-pass G-type receptor 1): (TS18, RNA in situ) PMID:33141892
- Fzd5 (frizzled class receptor 5): (TS18, RNA in situ) PMID:33141892
- Epha8 (Eph receptor A8): (TS19, RNA in situ) PMID:25073978; (TS20, RNA in situ) PMID:25073978
- Vangl1 (VANGL planar cell polarity 1): (TS18, RNA in situ) PMID:33141892
- Prickle4 (prickle planar cell polarity protein 4): (TS18, RNA in situ) PMID:33141892
- Celsr3 (cadherin, EGF LAG seven-pass G-type receptor 3): (TS18, RNA in situ) PMID:33141892
- Fzd1 (frizzled class receptor 1): (TS18, RNA in situ) PMID:33141892
- Wnt2 (WNT family member 2): (TS18, RNA in situ) PMID:33141892
- Wnt3 (WNT family member 3): (TS18, RNA in situ) PMID:33141892
- Wnt16 (WNT family member 16): (TS18, RNA in situ) PMID:33141892
- Fzd2 (frizzled class receptor 2): (TS18, RNA in situ) PMID:33141892
- Fgfr2 (fibroblast growth factor receptor 2): (TS18, RNA in situ) PMID:33141892
- Fzd9 (frizzled class receptor 9): (TS18, RNA in situ) PMID:33141892
- Dvl3 (dishevelled segment polarity protein 3): (TS18, RNA in situ) PMID:33141892
- Wnt7b (WNT family member 7B): (TS18, RNA in situ) PMID:33141892
- Wnt4 (WNT family member 4): (TS18, RNA in situ) PMID:33141892
- Wnt3a (WNT family member 3A): (TS18, RNA in situ) PMID:33141892
- Wnt7a (WNT family member 7A): (TS18, RNA in situ) PMID:33141892
- Fzd4 (frizzled class receptor 4): (TS18, RNA in situ) PMID:33141892
- Dvl2 (dishevelled segment polarity protein 2): (TS18, RNA in situ) PMID:33141892
- Cd44 (CD44 antigen): (TS17, immunohistochemistry) PMID:7507029
- Wnt8b (WNT family member 8B): (TS18, RNA in situ) PMID:33141892
- Dvl1 (dishevelled segment polarity protein 1): (TS18, RNA in situ) PMID:33141892
- Foxi3 (forkhead box I3): (TS19, RNA in situ) PMID:23441037
- Fzd3 (frizzled class receptor 3): (TS18, RNA in situ) PMID:33141892
- Fzd8 (frizzled class receptor 8): (TS18, RNA in situ) PMID:33141892
- Spry1 (sprouty RTK signaling antagonist 1): (TS20, RNA in situ) PMID:24055172
